Organism: Homo sapiens
Source: Rat Genome Database disease ontology annotations
Evidence codes: IAGP association of genotype and phenotype

Genes annotated directly (1):
- CACNA1C (calcium voltage-gated channel subunit alpha1 C): IAGP from ClinVar; IAGP from OMIM; IAGP from ClinVar PMID:15863612; 9 more

Disease: long QT syndrome 8
A long QT syndrome characterized by a prolonged QT interval and polymorphic ventricular tachycardia (torsades de pointes) that has material basis in heterozygous mutation in the CACNA1C gene on chromosome 12p13.33.
Identifier: DOID:0110649
Synonyms: LQT8
Parent terms: is a autosomal dominant disease; is a long QT syndrome
